# peptidyl-cysteine methylation

Organism: Homo sapiens
Source: miEAA, miRPathDB GO Biological process mature

microRNAs (1):
hsa-miR-155-5p
